TG(18:0/22:6(4Z,7Z,10Z,13Z,16Z,19Z)/22:5(4Z,7Z,10Z,13Z,16Z))
Homo sapiens, Harmonizome dataset HMDB Metabolites of Enzymes

Link: http://www.hmdb.ca/metabolites/HMDB45443
Set type: metabolite
Association: protein-metabolite associations by manual literature curation
Measurement: association by literature curation

Genes (34):
- APOA1 (apolipoprotein A1)
- APOA4 (apolipoprotein A4)
- APOA5 (apolipoprotein A5)
- APOB (apolipoprotein B)
- APOC3 (apolipoprotein C3)
- APOE (apolipoprotein E)
- CD36 (CD36 molecule (CD36 blood group))
- CEL (carboxyl ester lipase)
- CES1 (carboxylesterase 1)
- CETP (cholesteryl ester transfer protein)
- CPT1A (carnitine palmitoyltransferase 1A)
- CPT1B (carnitine palmitoyltransferase 1B)
- CPT2 (carnitine palmitoyltransferase 2)
- DGAT1 (diacylglycerol O-acyltransferase 1)
- DGAT2 (diacylglycerol O-acyltransferase 2)
- LIPA (lipase A, lysosomal acid type)
- LIPC (lipase C, hepatic type)
- LIPE (lipase E, hormone sensitive type)
- LIPF (lipase F, gastric type)
- LIPG (lipase G, endothelial type)
- LPL (lipoprotein lipase)
- MGLL (monoglyceride lipase)
- MOGAT1 (monoacylglycerol O-acyltransferase 1)
- MOGAT2 (monoacylglycerol O-acyltransferase 2)
- MOGAT3 (monoacylglycerol O-acyltransferase 3)
- MTTP (microsomal triglyceride transfer protein)
- P4HB (prolyl 4-hydroxylase subunit beta)
- PLB1 (phospholipase B1)
- PNLIP (pancreatic lipase)
- PNLIPRP1 (pancreatic lipase related protein 1)
- PNLIPRP2 (pancreatic lipase related protein 2 (gene/pseudogene))
- PNPLA3 (patatin like domain 3, 1-acylglycerol-3-phosphate O-acyltransferase)
- PNPLA4 (patatin like domain 4, phospholipase and triacylglycerol lipase)
- SLC27A1 (solute carrier family 27 member 1)
